Gene set: complete duplication of proximal phalanx of the thumb
Species: Homo sapiens
Database: Harmonizome dataset HPO Gene-Disease Associations
Description: Complete duplication of the proximal phalanx of the thumb. On x-ray two separate bones appear side to side. In contrast to the proximal phalanges of the digits 2-5, the proximal phalanx of the thumb is embryologically equivalent to the middle phalanges of the other digits, whereas the first metacarpal is embryologically of phalangeal origin and as such equivalent to the proximal phalanges of the other digits. (Human Phenotype Ontology, HP_0009608)
Link: http://compbio.charite.de/hpoweb/showterm?id=HP:0009608
Set type: phenotype
Association: gene-phenotype associations by mapping disease genes to disease phenotypes
Measurement: association by data aggregation

Genes (1):
- RAB23 (RAB23, member RAS oncogene family)
